Organism: Homo sapiens
Source: Harmonizome dataset GeneRIF Biological Term Annotations
Set type: biological term
Association: gene-biological term associations from literature-supported statements describing functions of genes
Measurement: association by literature curation

Genes (35):
- HOXA11 (homeobox A11)
- MDC1 (mediator of DNA damage checkpoint 1)
- SNCA (synuclein alpha)
- PPARA (peroxisome proliferator activated receptor alpha)
- SLC2A1 (solute carrier family 2 member 1)
- MMP10 (matrix metallopeptidase 10)
- DCN (decorin)
- TAC1 (tachykinin precursor 1)
- HIC1 (HIC ZBTB transcriptional repressor 1)
- VEGFA (vascular endothelial growth factor A)
- NTRK2 (neurotrophic receptor tyrosine kinase 2)
- FMOD (fibromodulin)
- APOA5 (apolipoprotein A5)
- TNF (tumor necrosis factor)
- LALBA (lactalbumin alpha)
- ANK1 (ankyrin 1)
- KERA (keratocan)
- SLC2A9 (solute carrier family 2 member 9)
- PECAM1 (platelet and endothelial cell adhesion molecule 1)
- TP53 (tumor protein p53)
- BDNF (brain derived neurotrophic factor)
- HIF1AN (hypoxia inducible factor 1 subunit alpha inhibitor)
- LUM (lumican)
- IL1R1 (interleukin 1 receptor type 1)
- SLC2A3 (solute carrier family 2 member 3)
- TNFRSF1A (TNF receptor superfamily member 1A)
- HOXA13 (homeobox A13)
- UCHL1 (ubiquitin C-terminal hydrolase L1)
- NTRK1 (neurotrophic receptor tyrosine kinase 1)
- FANCM (FA complementation group M)
- BGN (biglycan)
- SEMA3A (semaphorin 3A)
- GDF5 (growth differentiation factor 5)
- NGF (nerve growth factor)
- ASPN (asporin)

Gene list: degenerate
